Organism: Mus musculus
Source: Gene Ontology annotations
Aspect: molecular function
Evidence codes: IDA direct assay; IEA electronic annotation; ISO sequence orthology; ISS sequence or structural similarity

Genes annotated directly (4):
- Cgas (cyclic GMP-AMP synthase): enables, IDA (has input UniProtKB:P11103; part of negative regulation of double-strand break repair via homologous recombination) PMID:35210392
- Parp2 (poly (ADP-ribose) polymerase family, member 2): enables, IEA; ISO
- Htatsf1 (HIV TAT specific factor 1): enables, ISS; IEA; ISO
- Chd1l (chromodomain helicase DNA binding protein 1-like): enables, ISS; IEA; ISO

GO term: poly-ADP-D-ribose modification-dependent protein binding
Binding to a protein upon poly-ADP-ribosylation of the target protein.
Identifier: GO:0160004
Parent terms: is a ADP-D-ribose modification-dependent protein binding
